Gene set: hsa-miR-99b-5p
Species: Homo sapiens
Database: Harmonizome dataset MiRTarBase microRNA Targets
Link: http://mirtarbase.mbc.nctu.edu.tw/php/detail.php?mirtid=MIRT006564
Set type: microRNA
Association: target gene-microRNA associations from low-throughput or high-throughput microRNA targeting studies
Measurement: association by data aggregation

Genes (42):
- EEF2 (eukaryotic translation elongation factor 2)
- H1-2 (H1.2 linker histone, cluster member)
- TMEM127 (transmembrane protein 127)
- MCM3 (minichromosome maintenance complex component 3)
- MT-ND6 (mitochondrially encoded NADH dehydrogenase 6)
- HOXA3 (homeobox A3)
- SP1 (Sp1 transcription factor)
- HK1 (hexokinase 1)
- WDR48 (WD repeat domain 48)
- CNTNAP2 (contactin associated protein 2)
- ETV6 (ETS variant transcription factor 6)
- ACTR1B (actin related protein 1B)
- H2AZ1 (H2A.Z variant histone 1)
- MTOR (mechanistic target of rapamycin kinase)
- PLA2G4F (phospholipase A2 group IVF)
- OAT (ornithine aminotransferase)
- AHSA1 (activator of HSP90 ATPase activity 1)
- FAM171A2 (family with sequence similarity 171 member A2)
- UBL7 (ubiquitin like 7)
- MFN2 (mitofusin 2)
- EDC3 (enhancer of mRNA decapping 3)
- RAVER2 (ribonucleoprotein, PTB binding 2)
- TRPS1 (transcriptional repressor GATA binding 1)
- ACTG1 (actin gamma 1)
- RNF213 (ring finger protein 213)
- EDF1 (endothelial differentiation related factor 1)
- DDX39A (DExD-box helicase 39A)
- ALDH1B1 (aldehyde dehydrogenase 1 family member B1)
- CHEK1 (checkpoint kinase 1)
- DDHD2 (DDHD domain containing 2)
- ENO2 (enolase 2)
- TANC2 (tetratricopeptide repeat, ankyrin repeat and coiled-coil containing 2)
- IGF2BP1 (insulin like growth factor 2 mRNA binding protein 1)
- RPS10 (ribosomal protein S10)
- DYRK1A (dual specificity tyrosine phosphorylation regulated kinase 1A)
- FAM8A1 (family with sequence similarity 8 member A1)
- RPS2 (ribosomal protein S2)
- NPDC1 (neural proliferation, differentiation and control 1)
- DHFR (dihydrofolate reductase)
- EIF4A3 (eukaryotic translation initiation factor 4A3)
- CAMSAP3 (calmodulin regulated spectrin associated protein family member 3)
- PIP4K2B (phosphatidylinositol-5-phosphate 4-kinase type 2 beta)
